Phenotype: Malignant peripheral nerve sheath tumor
Species: Homo sapiens
Database: Human Phenotype Ontology gene annotations
Description: Malignant peripheral nerve sheath tumors (MPNSTs) are aggressive soft tissue sarcomas (STS) with nerve sheath differentiation and a tendency to metastasize.
Identifier: HP:0100697
Synonyms: Malignant peripheral nerve sheath tumour; Malignant schwannoma; Neurofibrosarcoma
Parent terms: is a Soft tissue sarcoma

Genes with this phenotype in their diseases (4):
- PTPN11 (protein tyrosine phosphatase non-receptor type 11): Noonan syndrome 1 (OMIM:163950)
- MAP2K1 (mitogen-activated protein kinase kinase 1): Noonan syndrome 1 (OMIM:163950)
- NF1 (neurofibromin 1): neurofibromatosis type 1 (OMIM:162200); Neurofibromatosis type 1 due to NF1 mutation or intragenic deletion (ORPHA:363700, occasional); 17q11 microdeletion syndrome (ORPHA:97685, occasional)
- BRAF (B-Raf proto-oncogene, serine/threonine kinase): Noonan syndrome 1 (OMIM:163950)
